# neurotransmitter receptor complex

Organism: Macaca mulatta
Source: Gene Ontology annotations
Aspect: cellular component
Evidence codes: IEA electronic annotation

Any protein complex that is capable of functioning as a neurotransmitter receptor.

Genes annotated directly (3):
- GRIN3A (glutamate ionotropic receptor NMDA type subunit 3A): part of, IEA
- GRIN3B (glutamate ionotropic receptor NMDA type subunit 3B): part of, IEA
- GRIN1 (glutamate ionotropic receptor NMDA type subunit 1): part of, IEA

Further genes annotated to more specific terms (39):
- GRIK1 (glutamate ionotropic receptor kainate type subunit 1)
- CACNG2 (calcium voltage-gated channel auxiliary subunit gamma 2)
- HTR3E (5-hydroxytryptamine receptor 3E)
- GRIK3 (glutamate ionotropic receptor kainate type subunit 3)
- GRIK4 (glutamate ionotropic receptor kainate type subunit 4)
- SACM1L (SAC1 like phosphatidylinositide phosphatase)
- GRIA1 (glutamate ionotropic receptor AMPA type subunit 1)
- A0A1D5QXE5
- ABHD6 (abhydrolase domain containing 6, acylglycerol lipase)
- HTR3B (5-hydroxytryptamine receptor 3B)
- CACNG5 (calcium voltage-gated channel auxiliary subunit gamma 5)
- GRIN2D (glutamate ionotropic receptor NMDA type subunit 2D)
- GRIK2 (glutamate ionotropic receptor kainate type subunit 2)
- SHISA8 (shisa family member 8)
- GRIA2 (glutamate ionotropic receptor AMPA type subunit 2)
- GRIA4 (glutamate ionotropic receptor AMPA type subunit 4)
- CACNG4 (calcium voltage-gated channel auxiliary subunit gamma 4)
- GRIN2C (glutamate ionotropic receptor NMDA type subunit 2C)
- CACNG8 (calcium voltage-gated channel auxiliary subunit gamma 8)
- GRID1 (glutamate ionotropic receptor delta type subunit 1)
- CACNG3 (calcium voltage-gated channel auxiliary subunit gamma 3)
- VWC2 (von Willebrand factor C domain containing 2)
- DLG4 (discs large MAGUK scaffold protein 4)
- VWC2L (von Willebrand factor C domain containing 2 like)
- GRIN2B (glutamate ionotropic receptor NMDA type subunit 2B)
- ABHD12 (abhydrolase domain containing 12, lysophospholipase)
- HTR3A (5-hydroxytryptamine receptor 3A)
- GRIK5 (glutamate ionotropic receptor kainate type subunit 5)
- GRIA3 (glutamate ionotropic receptor AMPA type subunit 3)
- HTR3C (5-hydroxytryptamine receptor 3C)
- NRN1 (neuritin 1)
- SHISA6 (shisa family member 6)
- GRID2 (glutamate ionotropic receptor delta type subunit 2)
- CACNG7 (calcium voltage-gated channel auxiliary subunit gamma 7)
- CPT1C (carnitine palmitoyltransferase 1C)
- OLFM3 (olfactomedin 3)
- SHISA9 (shisa family member 9)
- GRIN2A (glutamate ionotropic receptor NMDA type subunit 2A)
- EPS8 (EGFR pathway substrate 8, signaling adaptor)

Identifier: GO:0098878
Parent terms: is a plasma membrane signaling receptor complex
Child terms with annotated genes: ionotropic glutamate receptor complex (37); serotonin-activated cation-selective channel complex (5)
